GO term: negative regulation of ureter smooth muscle cell differentiation
Species: Mus musculus
Database: Gene Ontology annotations
Description: Any process that stops, prevents, or reduces the frequency, rate or extent of ureter smooth muscle cell differentiation.
Identifier: GO:2000062
Parent terms: is a negative regulation of smooth muscle cell differentiation; is a negative regulation of multicellular organismal process; is a regulation of ureter smooth muscle cell differentiation
Regulates: negatively regulates ureter smooth muscle cell differentiation
Aspect: biological process
Evidence codes: IDA direct assay

Genes annotated directly (1):
- Shh (sonic hedgehog signaling molecule): involved in, IDA PMID:12399320
